Organism: Homo sapiens
Source: LncTarD

Positively regulated targets (1):
- WWOX (WW domain containing oxidoreductase): Osteosarcoma, prognosis(+); PMID 29152092

Regulator (lncRNA or gene): PARTICL (promoter of MAT2A antisense radiation-induced circulating long non-coding RNA)
